Organism: Aspergillus nidulans FGSC A4
Source: Gene Ontology annotations
Aspect: biological process
Evidence codes: IEA electronic annotation

Genes annotated directly (1):
- ANIA_03824 (phenylalanine--tRNA ligase subunit alpha): involved in, IEA

GO term: phenylalanyl-tRNA aminoacylation
The process of coupling phenylalanine to phenylalanyl-tRNA, catalyzed by phenylalanyl-tRNA synthetase. The phenylalanyl-tRNA synthetase is a class-II synthetase. However, unlike other class II enzymes, The activated amino acid is transferred to the 2'-OH group of a phenylalanine-accepting tRNA. The 2'-O-aminoacyl-tRNA will ultimately migrate to the 3' position via transesterification.
Identifier: GO:0006432
Parent terms: is a tRNA aminoacylation for protein translation
